Organism: Homo sapiens
Source: miEAA, NPInter mature

microRNAs (50):
hsa-miR-106a-3p, hsa-miR-106b-3p, hsa-miR-1224-3p, hsa-miR-130a-3p, hsa-miR-130b-3p, hsa-miR-142-3p, hsa-miR-154-3p, hsa-miR-186-3p, hsa-miR-18a-3p, hsa-miR-18b-5p, hsa-miR-190a-5p, hsa-miR-190b-5p, hsa-miR-20b-3p, hsa-miR-299-3p, hsa-miR-300, hsa-miR-301a-3p, hsa-miR-301b-3p, hsa-miR-302a-3p, hsa-miR-302b-3p, hsa-miR-302d-3p, hsa-miR-302e, hsa-miR-320b, hsa-miR-320c, hsa-miR-320d, hsa-miR-340-5p,
hsa-miR-34c-5p, hsa-miR-3666, hsa-miR-372-3p, hsa-miR-373-3p, hsa-miR-376a-3p, hsa-miR-376b-3p, hsa-miR-381-3p, hsa-miR-382-5p, hsa-miR-4295, hsa-miR-433-3p, hsa-miR-4429, hsa-miR-454-3p, hsa-miR-493-5p, hsa-miR-495-3p, hsa-miR-519d-3p, hsa-miR-520a-5p, hsa-miR-520b-3p, hsa-miR-520c-3p, hsa-miR-520d-5p, hsa-miR-520e-3p, hsa-miR-520f-3p, hsa-miR-526b-3p, hsa-miR-5590-3p, hsa-miR-5688, hsa-miR-93-3p

microRNA set: NONHSAG038290
